microRNA set: spectrin (GO:0008091)
Species: Homo sapiens
Database: miEAA, GO Annotations indirect mature

microRNAs (64):
hsa-let-7b-5p, hsa-let-7f-5p, hsa-miR-1-3p, hsa-miR-106a-3p, hsa-miR-10a-5p, hsa-miR-1229-3p, hsa-miR-1233-3p, hsa-miR-127-5p, hsa-miR-128-3p, hsa-miR-1292-5p, hsa-miR-1343-3p, hsa-miR-155-5p, hsa-miR-1587, hsa-miR-16-5p, hsa-miR-17-5p, hsa-miR-18a-3p, hsa-miR-193b-3p, hsa-miR-222-3p, hsa-miR-2355-5p, hsa-miR-3189-3p, hsa-miR-330-5p, hsa-miR-331-3p, hsa-miR-335-5p, hsa-miR-34a-5p, hsa-miR-3620-5p,
hsa-miR-3689d, hsa-miR-377-5p, hsa-miR-4446-3p, hsa-miR-4471, hsa-miR-4492, hsa-miR-4498, hsa-miR-450a-1-3p, hsa-miR-4533, hsa-miR-4645-3p, hsa-miR-4656, hsa-miR-4675, hsa-miR-4681, hsa-miR-4684-3p, hsa-miR-4691-3p, hsa-miR-4709-5p, hsa-miR-4733-5p, hsa-miR-4741, hsa-miR-4747-5p, hsa-miR-4802-3p, hsa-miR-5001-5p, hsa-miR-5190, hsa-miR-5196-5p, hsa-miR-542-3p, hsa-miR-584-3p, hsa-miR-6086,
hsa-miR-6134, hsa-miR-665, hsa-miR-6783-3p, hsa-miR-6829-5p, hsa-miR-6840-3p, hsa-miR-6851-5p, hsa-miR-6880-5p, hsa-miR-6886-3p, hsa-miR-762, hsa-miR-7843-3p, hsa-miR-7847-3p, hsa-miR-8059, hsa-miR-93-3p, hsa-miR-938
